# DG(22:6(4Z,7Z,10Z,13Z,16Z,19Z)/22:5(4Z,7Z,10Z,13Z,16Z)/0:0)

Organism: Homo sapiens
Source: Harmonizome dataset HMDB Metabolites of Enzymes
Set type: metabolite
Association: protein-metabolite associations by manual literature curation
Measurement: association by literature curation

Genes (120):
- CHN2 (chimerin 2)
- PLCE1 (phospholipase C epsilon 1)
- CHPT1 (choline phosphotransferase 1)
- LIPC (lipase C, hepatic type)
- ROCK2 (Rho associated coiled-coil containing protein kinase 2)
- DGKI (diacylglycerol kinase iota)
- PLCB1 (phospholipase C beta 1)
- STAC3 (SH3 and cysteine rich domain 3)
- DGKH (diacylglycerol kinase eta)
- PNPLA2 (patatin like domain 2, triacylglycerol lipase)
- DGKE (diacylglycerol kinase epsilon)
- PRKCG (protein kinase C gamma)
- KSR1 (kinase suppressor of ras 1)
- RAPGEF2 (Rap guanine nucleotide exchange factor 2)
- PNLIP (pancreatic lipase)
- CDS2 (CDP-diacylglycerol synthase 2)
- RASGRP1 (RAS guanyl releasing protein 1)
- BRAF (B-Raf proto-oncogene, serine/threonine kinase)
- MYO9A (myosin IXA)
- PLCG1 (phospholipase C gamma 1)
- CEL (carboxyl ester lipase)
- VAV3 (vav guanine nucleotide exchange factor 3)
- LIPF (lipase F, gastric type)
- PNLIPRP1 (pancreatic lipase related protein 1)
- PNPLA3 (patatin like domain 3, 1-acylglycerol-3-phosphate O-acyltransferase)
- DAGLB (diacylglycerol lipase beta)
- UNC13B (unc-13 homolog B)
- CDS1 (CDP-diacylglycerol synthase 1)
- ARHGAP45 (Rho GTPase activating protein 45)
- PITPNM1 (phosphatidylinositol transfer protein membrane associated 1)
- DGKA (diacylglycerol kinase alpha)
- STAC (SH3 and cysteine rich domain)
- PRKCE (protein kinase C epsilon)
- RACGAP1 (Rac GTPase activating protein 1)
- VAV1 (vav guanine nucleotide exchange factor 1)
- GAL3ST1 (galactose-3-O-sulfotransferase 1)
- PLEKHM3 (pleckstrin homology domain containing M3)
- CDC42BPB (CDC42 binding protein kinase beta)
- PLCH1 (phospholipase C eta 1)
- PCYT1A (phosphate cytidylyltransferase 1A, choline)
- PGS1 (phosphatidylglycerophosphate synthase 1)
- DGKB (diacylglycerol kinase beta)
- PLCB4 (phospholipase C beta 4)
- AWAT1 (acyl-CoA wax alcohol acyltransferase 1)
- AKAP13 (A-kinase anchoring protein 13)
- CDIPT (CDP-diacylglycerol--inositol 3-phosphatidyltransferase)
- RAF1 (Raf-1 proto-oncogene, serine/threonine kinase)
- ROCK1 (Rho associated coiled-coil containing protein kinase 1)
- LIPG (lipase G, endothelial type)
- TNS2 (tensin 2)
- GMIP (GEM interacting protein)
- PLPP2 (phospholipid phosphatase 2)
- AWAT2 (acyl-CoA wax alcohol acyltransferase 2)
- PLCH2 (phospholipase C eta 2)
- AGK (acylglycerol kinase)
- PLCD1 (phospholipase C delta 1)
- SGMS1 (sphingomyelin synthase 1)
- STAC2 (SH3 and cysteine rich domain 2)
- MYO9B (myosin IXB)
- PRKCH (protein kinase C eta)
- PLEKHM1P1 (pleckstrin homology and RUN domain containing M1 pseudogene 1)
- PLEKHM1 (pleckstrin homology and RUN domain containing M1)
- TRPC6 (transient receptor potential cation channel subfamily C member 6)
- PRKCA (protein kinase C alpha)
- RASSF5 (Ras association domain family member 5)
- PRKCQ (protein kinase C theta)
- PNPLA4 (patatin like domain 4, phospholipase and triacylglycerol lipase)
- PLCB3 (phospholipase C beta 3)
- LIPE (lipase E, hormone sensitive type)
- PRKD3 (protein kinase D3)
- CDC42BPG (CDC42 binding protein kinase gamma)
- TRPC3 (transient receptor potential cation channel subfamily C member 3)
- SGMS2 (sphingomyelin synthase 2)
- PNLIPRP2 (pancreatic lipase related protein 2 (gene/pseudogene))
- DGKK (diacylglycerol kinase kappa)
- DGKD (diacylglycerol kinase delta)
- CDC42BPA (CDC42 binding protein kinase alpha)
- PLPP1 (phospholipid phosphatase 1)
- DAGLA (diacylglycerol lipase alpha)
- ARAF (A-Raf proto-oncogene, serine/threonine kinase)
- VAV2 (vav guanine nucleotide exchange factor 2)
- PDZD8 (PDZ domain containing 8)
- DGKZ (diacylglycerol kinase zeta)
- ARHGEF28 (Rho guanine nucleotide exchange factor 28)
- DGKG (diacylglycerol kinase gamma)
- PNLIPRP3 (pancreatic lipase related protein 3)
- UNC13C (unc-13 homolog C)
- RASGRP4 (RAS guanyl releasing protein 4)
- RASGRP3 (RAS guanyl releasing protein 3)
- LPL (lipoprotein lipase)
- PRKD2 (protein kinase D2)
- CHN1 (chimerin 1)
- RASGRP2 (RAS guanyl releasing protein 2)
- PLCD3 (phospholipase C delta 3)
- PLCG2 (phospholipase C gamma 2)
- KSR2 (kinase suppressor of ras 2)
- MOGAT2 (monoacylglycerol O-acyltransferase 2)
- PRKCB (protein kinase C beta)
- SNTG1 (syntrophin gamma 1)
- DEF8 (differentially expressed in FDCP 8 homolog)
- PLCB2 (phospholipase C beta 2)
- PRKCI (protein kinase C iota)
- PRKCD (protein kinase C delta)
- PRKCZ (protein kinase C zeta)
- PLCZ1 (phospholipase C zeta 1)
- MOGAT1 (monoacylglycerol O-acyltransferase 1)
- PLCD4 (phospholipase C delta 4)
- CIT (citron rho-interacting serine/threonine kinase)
- DGAT2L6 (diacylglycerol O-acyltransferase 2 like 6)
- PLPP3 (phospholipid phosphatase 3)
- DGAT1 (diacylglycerol O-acyltransferase 1)
- TRPC7 (transient receptor potential cation channel subfamily C member 7)
- RASSF1 (Ras association domain family member 1)
- DGKQ (diacylglycerol kinase theta)
- DGAT2 (diacylglycerol O-acyltransferase 2)
- ARHGAP29 (Rho GTPase activating protein 29)
- UNC13A (unc-13 homolog A)
- PRKD1 (protein kinase D1)
- ARHGEF2 (Rho/Rac guanine nucleotide exchange factor 2)
- MOGAT3 (monoacylglycerol O-acyltransferase 3)

Link: http://www.hmdb.ca/metabolites/HMDB07786
